# GOBP_REGULATION_OF_PROTEIN_SERINE_THREONINE_KINASE_ACTIVITY

Organism: Homo sapiens
Source: MSigDB 2026.2.Hs, GO biological process

regulation of protein serine/threonine kinase activity

Members (106):
ADIPOQ AGT AIDA APC BCCIP BLM CCNE2 CCNG1 CCNK CCNT1 CCNT2 CCNY CD300A CDC25A CDC25C CDC37 CDC6 CDK12 CDK5R1 CDK5R2 CDK5RAP1 CDK5RAP3 CDKN1B CDKN2A CDKN3
CIB1 CRIPTO DEFB114 DIPK2A DIRAS3 DNAJA1 DUSP7 ELANE ERBB2 ETAA1 EZH2 FGF1 FGF18 FGF2 FGFR1 FLT1 FLT3 GADD45A GTF2H1 HERC5 HGS HIPK3 HMGA2 INCA1 IP6K2
IRAK1 IRAK2 IRAK4 IRGM KSR1 LATS1 LATS2 LYN MAP2K1 MAP2K2 MAP3K4 MAP3K7 MAPK8IP1 MST1 MST1R MYD88 NEK10 NOLC1 NPPA PAQR3 PDCD10 PDCD4 PDGFB PDGFRB PIK3CG
PIK3R5 PIK3R6 PKIA PKMYT1 PSMD10 PTPN1 PTPN22 PTPRJ PYCARD RAPGEF2 RASGRP1 RGS14 RHOA S100A12 SASH1 SERTAD1 SIRT1 STK38 SYAP1 TAOK3 TENM1 TFAP4 TLR6 TPD52L1 TRAF2
TRIB1 TRIB2 TRIB3 TSG101 UVRAG WNT5A

Exact source: GO:0071900
